Gene list: PMC8766893-NAN-48-0-s004.xlsx-TFEA ChIP Results-TF TFE3
Species: Homo sapiens
Database: Enrichr library Rummagene transcription factors
Study: PMC8766893
Set type: gene sets mined from supplementary tables of open-access papers
Resource: https://rummagene.com/

Genes (471):
ADNP AFF4 AHR AR ARID1A ARID1B ARID2 ARID3A ARNT ARRB1 ASCL1 ASH2L ASXL1 ATF1 ATF2 ATF3 ATF4 ATF7 ATRX BACH1 BACH2 BAHD1 BATF BCL11A BCL3
BCL6 BCLAF1 BCOR BDP1 BHLHE22 BHLHE40 BMAL1 BMI1 BMPR1A BORCS8-MEF2B BRCA1 BRD1 BRD2 BRD3 BRD4 BRF1 BRF2 CAVIN1 CBFA2T2 CBFB CBX1 CBX2 CBX3 CBX4 CCNT2
CDK2 CDK6 CDK7 CDK8 CDK9 CDX2 CEBPA CEBPB CEBPD CEBPG CEBPZ CHD1 CHD2 CHD4 CHD7 CHD8 CIITA CLOCK COMMD3-BMI1 CREB1 CREB3 CREB3L1 CREBBP CREM CRY1
CSNK2A1 CSNK2A3 CTBP1 CTBP2 CTCF CTCFL CTNNB1 CUX1 CXXC4 DAXX DDX20 DDX5 DEAF1 DEK DIDO1 DNMT3B DPF2 E2F1 E2F4 E2F5 E2F6 E2F7 EBF1 EED EGLN2
EGR1 EHF ELF1 ELF3 ELF5 ELK1 ELK4 ELL ELL2 EOMES EP300 EPAS1 ERG ESR1 ESR2 ESRRA ETS1 ETV1 ETV4 ETV6 EZH1 EZH2 FANCL FLI1 FOS
FOSL1 FOSL2 FOXA1 FOXA2 FOXJ2 FOXK1 FOXK2 FOXM1 FOXO1 FOXP1 FOXP2 GABPA GATA1 GATA2 GATA3 GATA4 GATA6 GATAD1 GFI1B GLYR1 GRHL2 GSPT2 GTF2B GTF2F1 GTF3C2
HBP1 HCFC1 HDAC1 HDAC2 HDAC3 HDAC6 HDAC8 HDGF HES1 HEXIM1 HHEX HIF1A HINFP HMBOX1 HMGN3 HNF1B HNF4A HNF4G HOXA9 HOXB13 HOXB7 HSF1 ICE1 ICE2 ID3
IKZF1 ILK IRF1 IRF2 IRF3 IRF4 IRF9 JARID2 JMJD1C JMJD6 JUN JUNB JUND KAT2A KAT2B KDM1A KDM4A KDM4B KDM4C KDM5A KDM5B KDM6B KLF1 KLF13 KLF3
KLF4 KLF5 KLF6 KLF9 KMT2A KMT2B L3MBTL2 LDB1 LEF1 LHX2 LMO2 LYL1 MAF MAFB MAFF MAFG MAFK MAML3 MAX MAZ MBD2 MBD3 MBD4 MED1 MED26
MEF2A MEF2B MEF2C MEIS1 MEIS2 MIER1 MITF MLLT1 MLLT3 MNT MTA1 MTA2 MTA3 MXI1 MYB MYBL2 MYCN MYNN MYOD1 NANOG NANOGP1 NANOGP8 NBN NCOA1 NCOA2
NCOA3 NCOR1 NCOR2 NELFA NEUROD1 NFATC1 NFE2 NFE2L1 NFE2L2 NFIC NFKB1 NFKB2 NFKBIA NFRKB NFYA NFYB NIPBL NKX2-1 NKX2-2 NKX3-1 NME1-NME2 NME2 NME2P1 NONO NOTCH1
NR1H2 NR1H3 NR2C2 NR2F1 NR2F2 NR2F6 NR3C1 NR4A1 NR5A2 NRF1 NRIP1 NSD2 OCA2 ONECUT1 OTX2 PALB2 PAX5 PAX6 PAX8 PBX2 PBX3 PCGF2 PDX1 PGR PHF8
PIAS1 PKNOX1 PML POU2F1 POU2F2 POU4F2 POU5F1 POU5F1B PPARG PPARGC1A PRDM1 PRDM14 PRKDC PROX1 PTTG1 PTTG2 PTTG3P PYGO2 RAC3 RAD21 RAD51 RARA RB1 RBBP5 RBP2
RBPJ RCOR1 RELA RELB REST RFX1 RFX2 RFX5 RNF2 RUNX1 RUNX1T1 RUNX2 RUNX3 RXRA RYBP SAP30 SATB1 SETDB1 SFMBT1 SGF29 SIN3A SIN3B SIRT3 SIRT6 SIX2
SIX5 SMAD1 SMAD2 SMAD3 SMAD4 SMAD5 SMARCA4 SMARCB1 SMARCC1 SMARCC2 SMC1A SMC3 SMC4 SNAI2 SNAPC1 SNAPC4 SND1 SOX10 SOX11 SOX13 SOX2 SOX6 SOX9 SP1 SP2
SP4 SPACDR SPI1 SPIB SREBF1 SREBF2 SRF SSRP1 STAG1 STAT1 STAT2 STAT3 STAT5A STAT5B SUZ12 SVIL TAF1 TAF1L TAF2 TAF3 TAF7 TAL1 TARDBP TBL1X TBL1XR1
TBL1Y TBP TBX21 TBXT TCF12 TCF25 TCF3 TCF4 TCF7 TCF7L2 TEAD1 TEAD2 TEAD4 TERF1 TERF2 TFAP2A TFAP2C TFAP4 TFDP1 TFDP3 TGIF2 THAP1 THAP11 TLE3 TOP1
TP53 TP63 TRIM24 TRIM28 TRRAP TWIST1 UBN1 UBTF USF1 USF2 USP7 VDR WRNIP1 XBP1 YAP1 YY1 ZBTB11 ZBTB16 ZBTB33 ZBTB7A ZC3H11A ZC3H11B ZC3H8 ZEB1 ZEB2
ZFP36 ZFX ZHX1 ZHX2 ZKSCAN1 ZMIZ1 ZMYND11 ZNF143 ZNF207 ZNF217 ZNF24 ZNF263 ZNF274 ZNF318 ZNF384 ZNF592 ZNF639 ZNF644 ZNF740 ZNF750 ZZZ3
